GO0030280 structural constituent of epidermis
Homo sapiens, miEAA, miRWalk GO mature

microRNAs (2):
hsa-miR-122-5p hsa-miR-148b-3p
